Relations of Homo sapiens MYOZ3 in MSigDB transcription factor motif sets, through Pathway Commons

MYOZ3 has its expression controlled by MYOD1; REPIN1; SREBF1; TCF3; ZEB1.